Circadian clock system
Homo sapiens, PANTHER Pathway, Enrichment Map gene sets

Identifier: P00015

Genes (9):
PER1, PER2, CLOCK, CSNK1E, PER3, CSNK1D, CRY2, BMAL1, CRY1
